TG(18:1(11Z)/20:1(11Z)/22:2(13Z,16Z))
Homo sapiens, Harmonizome dataset HMDB Metabolites of Enzymes

Link: http://www.hmdb.ca/metabolites/HMDB49314
Set type: metabolite
Association: protein-metabolite associations by manual literature curation
Measurement: association by literature curation

Genes (34):
APOA1, APOA4, APOA5, APOB, APOC3, APOE, CD36, CEL, CES1, CETP, CPT1A, CPT1B, CPT2, DGAT1, DGAT2, LIPA, LIPC, LIPE, LIPF, LIPG, LPL, MGLL, MOGAT1, MOGAT2, MOGAT3,
MTTP, P4HB, PLB1, PNLIP, PNLIPRP1, PNLIPRP2, PNPLA3, PNPLA4, SLC27A1
